Gene set: PMC11462941-CAS-115-2947-s001.pdf-75-ZNF654_ZNF654
Species: Homo sapiens
Database: Harmonizome dataset Rummagene Transcription Factor Associations 2026
Study: PMC11462941
Set type: transcription factor
Association: gene-transcription factor associations from automated text-mining of biomedical literature
Measurement: association by text-mining

Genes (48):
- H2BC7 (H2B clustered histone 7)
- NFYB (nuclear transcription factor Y subunit beta)
- FBXL18 (F-box and leucine rich repeat protein 18)
- XPNPEP1 (X-prolyl aminopeptidase 1)
- MROH1 (maestro heat like repeat family member 1)
- E2F7 (E2F transcription factor 7)
- DERL1 (derlin 1)
- TENM3 (teneurin transmembrane protein 3)
- SLC39A11 (solute carrier family 39 member 11)
- PPM1D (protein phosphatase, Mg2+/Mn2+ dependent 1D)
- FGFRL1 (fibroblast growth factor receptor like 1)
- TRIP12 (thyroid hormone receptor interactor 12)
- YDJC (YdjC chitooligosaccharide deacetylase homolog)
- POU3F2 (POU class 3 homeobox 2)
- SRSF7 (serine and arginine rich splicing factor 7)
- INIP (INTS3 and NABP interacting protein)
- GPER1 (G protein-coupled estrogen receptor 1)
- ABI2 (abl interactor 2)
- PPARG (peroxisome proliferator activated receptor gamma)
- UCHL1 (ubiquitin C-terminal hydrolase L1)
- REEP5 (receptor accessory protein 5)
- ATP2C2 (ATPase secretory pathway Ca2+ transporting 2)
- DDX56 (DEAD-box helicase 56)
- ESRRA (estrogen related receptor alpha)
- LRP5 (LDL receptor related protein 5)
- CDK20 (cyclin dependent kinase 20)
- RAB1A (RAB1A, member RAS oncogene family)
- RSPH4A (radial spoke head component 4A)
- GNG13 (G protein subunit gamma 13)
- ZNF711 (ZFX family zinc finger ZNF711)
- SEPTIN7 (septin 7)
- NUP107 (nucleoporin 107)
- KCNQ2 (potassium voltage-gated channel subfamily Q member 2)
- LIAS (lipoic acid synthetase)
- HMG20A (high mobility group 20A)
- COXFA4 (cytochrome c oxidase associated subunit FA4)
- FCGBP (Fc gamma binding protein)
- HEG1 (heart development protein with EGF like domains 1)
- PEX2 (peroxisomal biogenesis factor 2)
- L3HYPDH (trans-L-3-hydroxyproline dehydratase)
- PTGFRN (prostaglandin F2 receptor inhibitor)
- HIC1 (HIC ZBTB transcriptional repressor 1)
- PRKAA2 (protein kinase AMP-activated catalytic subunit alpha 2)
- ANKRD18B (ankyrin repeat domain 18B)
- PAXIP1 (PAX interacting protein 1)
- PDP1 (pyruvate dehydrogenase phosphatase catalytic subunit 1)
- CDAN1 (codanin 1)
- ZNF75D (zinc finger protein 75D)
